mRNA dihydrouridine synthase activity
Drosophila melanogaster, Gene Ontology annotations

Catalysis of the reaction: mRNA-uracil + NAD(P)+ = mRNA-dihydrouridine + NAD(P)H+ + H+.

Identifier: GO:0106414
Parent terms: is a RNA dihydrouridine synthase activity
Aspect: molecular function
Evidence codes: IEA electronic annotation

Genes annotated directly (1):
- Dus3 (Dihydrouridine synthase 3): enables, IEA
